LRRC31 (Homo sapiens): relations recorded in curated interaction databases

LRRC31 interacts with ACACA (BioGRID) [PMID 33005030]; ACTB (BioGRID) [PMID 33005030]; ADPGK (BioGRID) [PMID 33005030]; AHNAK (BioGRID) [PMID 33005030]; AKAP13 (BioGRID) [PMID 33005030]; ANAPC1 (BioGRID) [PMID 33005030]; ANKRD17 (BioGRID) [PMID 33005030]; ANKRD30A (BioGRID) [PMID 33005030]; ANXA2 (BioGRID) [PMID 33005030]; AP3D1 (BioGRID) [PMID 33005030]; ARAP3 (BioGRID) [PMID 33005030]; ARFGEF2 (BioGRID) [PMID 33005030]; ARHGEF2 (BioGRID) [PMID 33005030]; ARHGEF40 (BioGRID) [PMID 33005030]; ASCC3 (BioGRID) [PMID 33005030]; ATP1A1 (BioGRID) [PMID 33005030]; ATP2A2 (BioGRID) [PMID 33005030]; ATR (BioGRID) [PMID 33005030]; BMI1 (IntAct) [PMID 34316702]; BMS1 (BioGRID) [PMID 33005030]; BTAF1 (BioGRID) [PMID 33005030]; CAD (BioGRID) [PMID 33005030]; CAPRIN1 (BioGRID) [PMID 33005030]; CCT3 (BioGRID) [PMID 33005030]; CDC42BPA (BioGRID) [PMID 33005030].
LRRC31 interacts with CDC42BPB (BioGRID) [PMID 33005030]; CFTR (IntAct) [PMID 31324722]; CIT (BioGRID) [PMID 33005030]; CKAP5 (BioGRID) [PMID 33005030]; CLPTM1L (BioGRID) [PMID 33005030]; CLTC (BioGRID) [PMID 33005030]; CNOT1 (BioGRID) [PMID 33005030]; CNTNAP1 (BioGRID) [PMID 33005030]; CNTNAP2 (BioGRID) [PMID 33005030]; COPA (BioGRID) [PMID 33005030]; CPNE8 (BioGRID) [PMID 33005030]; CRYBG1 (BioGRID) [PMID 33005030]; DCAF1 (BioGRID) [PMID 33005030]; DCD (BioGRID) [PMID 33005030]; DDX17 (BioGRID) [PMID 33005030]; DDX60 (BioGRID) [PMID 33005030]; DHCR7 (BioGRID) [PMID 33005030]; DHX30 (BioGRID) [PMID 33005030]; DHX57 (BioGRID) [PMID 33005030]; DHX9 (BioGRID) [PMID 33005030]; DICER1 (BioGRID) [PMID 33005030]; DNAJC13 (BioGRID) [PMID 33005030]; DNMT1 (BioGRID) [PMID 33005030]; DOCK1 (BioGRID) [PMID 33005030]; DOCK5 (BioGRID) [PMID 33005030].
LRRC31 interacts with DOCK6 (BioGRID) [PMID 33005030]; DOCK7 (BioGRID) [PMID 33005030]; DSP (BioGRID) [PMID 33005030]; ECPAS (BioGRID) [PMID 33005030]; EEF1A1 (BioGRID) [PMID 33005030]; EGFR (BioGRID) [PMID 33005030]; EIF2AK4 (BioGRID) [PMID 33005030]; EIF4G1 (BioGRID) [PMID 33005030]; EIF5B (BioGRID) [PMID 33005030]; EPRS1 (BioGRID) [PMID 33005030]; ESR2 (BioGRID) [PMID 29509190]; FASN (BioGRID) [PMID 33005030]; FLII (BioGRID) [PMID 33005030]; FLNA (BioGRID) [PMID 33005030]; FLNB (BioGRID) [PMID 33005030]; FRYL (BioGRID) [PMID 33005030]; GBF1 (BioGRID) [PMID 33005030]; GCN1 (BioGRID) [PMID 33005030]; GEMIN5 (BioGRID) [PMID 33005030]; HACD3 (BioGRID) [PMID 33005030]; HEATR6 (BioGRID) [PMID 33005030]; HECTD1 (BioGRID) [PMID 33005030]; HERC2 (BioGRID) [PMID 33005030]; HNF1A (BIND) [PMID 14988562]; HNRNPF (BioGRID) [PMID 33005030].
LRRC31 interacts with ICE1 (BioGRID) [PMID 33005030]; IL25 (BioGRID) [PMID 33005030]; IMPDH2 (BioGRID) [PMID 33005030]; IPO4 (BioGRID) [PMID 33005030]; IPO5 (BioGRID) [PMID 33005030]; IPO7 (BioGRID) [PMID 33005030]; IQGAP1 (BioGRID) [PMID 33005030]; IQGAP3 (BioGRID) [PMID 33005030]; ITGB4 (BioGRID) [PMID 33005030]; ITPR3 (BioGRID) [PMID 33005030]; ITPRID2 (BioGRID) [PMID 33005030]; KNTC1 (BioGRID) [PMID 33005030]; KRT1 (BioGRID) [PMID 33005030]; KRT10 (BioGRID) [PMID 33005030]; KRT14 (BioGRID) [PMID 33005030]; KRT2 (BioGRID) [PMID 33005030]; KRT5 (BioGRID) [PMID 33005030]; KRT7 (BioGRID) [PMID 33005030]; KRT78 (BioGRID) [PMID 33005030]; KRT9 (BioGRID) [PMID 33005030]; LAMC1 (BioGRID) [PMID 33005030]; LARP1 (BioGRID) [PMID 33005030]; LTN1 (BioGRID) [PMID 33005030]; MAGEC1 (BioGRID) [PMID 33005030]; MAP4 (BioGRID) [PMID 33005030].
LRRC31 interacts with MED1 (BioGRID) [PMID 33005030]; MMS19 (BioGRID) [PMID 33005030]; MPRIP (BioGRID) [PMID 33005030]; MROH7 (BioGRID) [PMID 33005030]; MSH2 (BioGRID) [PMID 33005030]; MSH6 (BioGRID) [PMID 33005030]; MTOR (BioGRID) [PMID 33005030]; MTTP (BioGRID) [PMID 33005030]; MYBBP1A (BioGRID) [PMID 33005030]; MYH10 (BioGRID) [PMID 33005030]; MYH11 (BioGRID) [PMID 33005030]; MYH14 (BioGRID) [PMID 33005030]; MYH4 (BioGRID) [PMID 33005030]; MYH9 (BioGRID) [PMID 33005030]; MYL6 (BioGRID) [PMID 33005030]; MYO18A (BioGRID) [PMID 33005030]; MYO1B (BioGRID) [PMID 33005030]; MYO1C (BioGRID) [PMID 33005030]; MYO5A (BioGRID) [PMID 33005030]; MYO5C (BioGRID) [PMID 33005030]; MYO6 (BioGRID) [PMID 33005030]; MYO9B (BioGRID) [PMID 33005030]; MYOF (BioGRID) [PMID 33005030]; NAP1L1 (BioGRID) [PMID 33005030]; NBAS (BioGRID) [PMID 33005030].
LRRC31 interacts with NCAPD2 (BioGRID) [PMID 33005030]; NCAPD3 (BioGRID) [PMID 33005030]; NCL (BioGRID) [PMID 33005030]; NDUFB5 (BioGRID) [PMID 33005030]; NEURL4 (BioGRID) [PMID 33005030]; NPM1 (BioGRID) [PMID 33005030]; NUMA1 (BioGRID) [PMID 33005030]; NUP107 (BioGRID) [PMID 33005030]; NUP210 (BioGRID) [PMID 33005030]; OR4D2 (BioGRID) [PMID 33005030]; PARP1 (IntAct/BioGRID) [PMID 30021884]; PARP14 (BioGRID) [PMID 33005030]; PARP4 (BioGRID) [PMID 33005030]; PDE4D (BioGRID) [PMID 33005030]; PHKB (BioGRID) [PMID 33005030]; PI4KA (BioGRID) [PMID 33005030]; PLEC (BioGRID) [PMID 33005030]; PPP2R5B (BioGRID) [PMID 33005030]; PRKDC (BioGRID) [PMID 33005030]; PRPF8 (BioGRID) [PMID 33005030]; PRRC2A (BioGRID) [PMID 33005030]; PRRC2C (BioGRID) [PMID 33005030]; PTBP1 (BioGRID) [PMID 33005030]; PTDSS1 (BioGRID) [PMID 33005030]; PXDN (BioGRID) [PMID 33005030].
LRRC31 interacts with RARA (BioGRID) [PMID 33005030]; RICTOR (BioGRID) [PMID 33005030]; RNF112 (BioGRID) [PMID 33005030]; RPL4 (BioGRID) [PMID 33005030]; RPL6 (BioGRID) [PMID 33005030]; RPN2 (BioGRID) [PMID 33005030]; RPSA (BioGRID) [PMID 33005030]; RRBP1 (BioGRID) [PMID 33005030]; RRP12 (BioGRID) [PMID 33005030]; SALL4 (BioGRID) [PMID 33005030]; SBF1 (BioGRID) [PMID 33005030]; SEC16A (BioGRID) [PMID 33005030]; SLC25A3 (BioGRID) [PMID 33005030]; SLC25A5 (BioGRID) [PMID 33005030]; SLC2A1 (BioGRID) [PMID 33005030]; SMARCA2 (BioGRID) [PMID 33005030]; SMC4 (BioGRID) [PMID 33005030]; SMCHD1 (BioGRID) [PMID 33005030]; SNRNP200 (BioGRID) [PMID 33005030]; SPECC1L (BioGRID) [PMID 33005030]; SRPK1 (BioGRID) [PMID 33005030]; STT3B (BioGRID) [PMID 33005030]; SUGT1 (IntAct) [PMID 25036637]; SUPT16H (BioGRID) [PMID 33005030]; SURF4 (BioGRID) [PMID 33005030].
LRRC31 interacts with TBR1 (BioGRID) [PMID 33005030]; THBS1 (BioGRID) [PMID 33005030]; TIAM1 (BioGRID) [PMID 33005030]; TM9SF4 (BioGRID) [PMID 33005030]; TMEM33 (BioGRID) [PMID 33005030]; TMPO (BioGRID) [PMID 33005030]; TMTC3 (BioGRID) [PMID 33005030]; TOP2B (BioGRID) [PMID 33005030]; TOP3B (BioGRID) [PMID 33005030]; TP53 (BioGRID) [PMID 33005030]; TRIM25 (BioGRID) [PMID 33005030]; TRIM64C (BioGRID) [PMID 33005030]; TRIO (BioGRID) [PMID 33005030]; TRIP10 (IntAct/BioGRID) [PMID 28514442, 33961781]; TRIP12 (BioGRID) [PMID 33005030]; TTC17 (BioGRID) [PMID 33005030]; TUBA1A (BioGRID) [PMID 33005030]; TUBA1B (BioGRID) [PMID 33005030]; TUBB (BioGRID) [PMID 33005030]; TUFM (BioGRID) [PMID 33005030]; TUT7 (BioGRID) [PMID 33005030]; UACA (BioGRID) [PMID 33005030]; UBAP2L (BioGRID) [PMID 33005030]; UGGT1 (BioGRID) [PMID 33005030]; UNC45A (BioGRID) [PMID 33005030].
LRRC31 interacts with UTP20 (BioGRID) [PMID 33005030]; WRN (BioGRID) [PMID 33005030]; XPO1 (BioGRID) [PMID 33005030]; XPO5 (BioGRID) [PMID 33005030]; XRCC5 (BioGRID) [PMID 33005030]; XRCC6 (BioGRID) [PMID 33005030]; XRN1 (BioGRID) [PMID 33005030]; ZC3H4 (BioGRID) [PMID 33005030]; ZNFX1 (BioGRID) [PMID 33005030].